Structure: presumptive paraxial mesoderm
Species: Danio rerio
Database: Alliance of Genome Resources curated wild-type expression
Description: Portion of presumptive mesoderm fated to become paraxial mesoderm. Determined by fate mapping.
Identifier: ZFA:0000591
Parent terms: is a presumptive mesoderm
Aspect: zebrafish anatomy

Genes expressed here (37):
- aldh1a2 (aldehyde dehydrogenase 1 family, member A2): (Gastrula:90%-epiboly, RNA in situ) PMID:21539831; (Gastrula:90%-epiboly, RNA in situ) PMID:17998248; 3 more
- alx1 (ALX homeobox 1): (Gastrula:75%-epiboly, RNA in situ) PMID:31312422
- aplnrb (apelin receptor b): (Gastrula:75%-epiboly, RNA in situ) PMID:32345657
- chrd (chordin): (Gastrula:90%-epiboly, RNA in situ) PMID:19418450; (Gastrula:Shield, RNA in situ) PMID:19418450
- dlc (deltaC): (Gastrula:Germ-ring, RNA in situ); (Gastrula:90%-epiboly, RNA in situ) PMID:17826762; 9 more
- dld (deltaD): (Gastrula:75%-epiboly, RNA in situ) PMID:14518000; (Gastrula:50%-epiboly, RNA in situ) PMID:14518000; 1 more
- etv4 (ETS variant transcription factor 4): (Gastrula:Shield, RNA in situ) PMID:9671318
- fgfr2 (fibroblast growth factor receptor 2): (Gastrula:90%-epiboly, RNA in situ) PMID:14516681
- foxb1a (forkhead box B1a): (Gastrula:75%-epiboly, RNA in situ) PMID:9007236
- foxc1a (forkhead box C1a): (Gastrula:75%-epiboly, RNA in situ) PMID:34768802
- foxd5 (forkhead box D5): (Gastrula:75%-epiboly, RNA in situ) PMID:19818746
- gli1 (GLI family zinc finger 1): (Gastrula:75%-epiboly, RNA in situ) PMID:12620981; (Gastrula:90%-epiboly, RNA in situ) PMID:12620981
- has2 (hyaluronan synthase 2): (Gastrula:50%-epiboly, RNA in situ); (Gastrula:Bud, RNA in situ); 4 more
- her1 (hairy-related 1): (Gastrula:90%-epiboly, RNA in situ) PMID:12091302; (Gastrula:90%-epiboly, RNA in situ) PMID:10725245; 2 more
- her7 (hairy and enhancer of split related-7): (Gastrula:90%-epiboly, RNA in situ) PMID:22723933
- hnf1ba (HNF1 homeobox Ba): (Gastrula:90%-epiboly, RNA in situ) PMID:16102743
- hoxc4a (homeobox C4a): (Gastrula:75%-epiboly, RNA in situ) PMID:26335559; (Gastrula:90%-epiboly, RNA in situ) PMID:26335559
- hoxc6a (homeobox C6a): (Gastrula:90%-epiboly, RNA in situ) PMID:26335559; (Gastrula:75%-epiboly, RNA in situ) PMID:26335559
- hoxc8a (homeobox C8a): (Gastrula:90%-epiboly, RNA in situ) PMID:26335559; (Gastrula:75%-epiboly, RNA in situ) PMID:26335559
- lbx2 (ladybird homeobox 2): (Gastrula:50%-epiboly, RNA in situ) PMID:25371059; (Gastrula:Shield, RNA in situ) PMID:25371059; 4 more
- mespaa (mesoderm posterior aa): (Gastrula:90%-epiboly, RNA in situ) PMID:10725245; (Gastrula:90%-epiboly, RNA in situ) PMID:22723933
- mespba (mesoderm posterior ba): (Gastrula:90%-epiboly, RNA in situ) PMID:22723933
- myf5 (myogenic factor 5): (Gastrula:75%-epiboly, RNA in situ) PMID:21172337; (Gastrula:75%-epiboly, RNA in situ) PMID:32345657; 3 more
- myod1 (myogenic differentiation 1): (Gastrula:90%-epiboly, RNA in situ) PMID:17239849; (Gastrula:90%-epiboly, RNA in situ) PMID:32345657; 2 more
- pcdh8.1 (protocadherin 8, tandem duplication 1): (Gastrula:75%-epiboly, RNA in situ) PMID:18423448; (Gastrula:75%-epiboly, RNA in situ) PMID:15768401
- ripply1 (ripply transcriptional repressor 1): (Gastrula:90%-epiboly, RNA in situ) PMID:24284210; (Gastrula:90%-epiboly, RNA in situ) PMID:16326386
- ripply2 (ripply transcriptional repressor 2): (Gastrula:90%-epiboly, RNA in situ) PMID:16326386
- sesn1 (sestrin 1): (Gastrula:90%-epiboly, RNA in situ) PMID:17038485
- snai1a (snail family zinc finger 1a): (Gastrula:75%-epiboly, RNA in situ) PMID:8575325; (Gastrula:75%-epiboly, RNA in situ) PMID:8306877; 8 more
- snai1b (snail family zinc finger 1b): (Gastrula:90%-epiboly, RNA in situ) PMID:10457007
- tbx1 (T-box transcription factor 1): (Gastrula:75%-epiboly, RNA in situ) PMID:31312422
- tbx16 (T-box transcription factor 16): (Gastrula:75%-epiboly, RNA in situ) PMID:15768401; (Gastrula:75%-epiboly, RNA in situ) PMID:17765888; 7 more
- tbx16l (T-box transcription factor 16, like): (Gastrula:75%-epiboly, RNA in situ) PMID:24332754
- tbx6 (T-box transcription factor 6): (Gastrula:Shield, RNA in situ) PMID:16847349; (Gastrula:Shield, RNA in situ) PMID:12021786; 2 more
- trim35-7 (tripartite motif containing 35-7): (Gastrula:Germ-ring, RNA in situ); (Gastrula:90%-epiboly, RNA in situ); 4 more
- wif1 (wnt inhibitory factor 1): (Gastrula:Germ-ring, RNA in situ); (Gastrula:50%-epiboly, RNA in situ); 4 more
- wnt8a (wingless-type MMTV integration site family, member 8a): (Gastrula:Shield, RNA in situ) PMID:25371059; (Blastula:30%-epiboly, RNA in situ) PMID:25371059; 4 more
